ABC-type heme transporter activity
Pseudomonas aeruginosa PAO1, Gene Ontology annotations

Catalysis of the reaction: ATP + H2O + heme(in) = ADP + phosphate + heme(out).

Identifier: GO:0015439
Synonyms: ATP-dependent heme transmembrane transporter activity; haem-transporting ATPase activity; heme-transporting ATPase activity
Parent terms: is a heme transmembrane transporter activity; is a ABC-type transporter activity
Aspect: molecular function
Evidence codes: IEA electronic annotation

Genes annotated directly (1):
- ccmA (cytochrome c biogenesis ATP-binding export protein CcmA): enables, IEA
